chemorepellent activity
Homo sapiens, Gene Ontology annotations

Providing the environmental signal that initiates the directed movement of a motile cell or organism towards a lower concentration of that signal.

Identifier: GO:0045499
Synonyms: chemorepellant activity
Parent terms: is a receptor ligand activity
Aspect: molecular function
Evidence codes: IBA biological aspect of ancestor; IDA direct assay; IEA electronic annotation; IMP mutant phenotype; ISS sequence or structural similarity; TAS traceable author statement

Genes annotated directly (6):
- DPP4 (dipeptidyl peptidase 4): enables, IDA PMID:23677473; IMP PMID:23677473
- SEMA3B (semaphorin 3B): enables, TAS PMID:22998873; IBA
- APOA1 (apolipoprotein A1): enables, IDA PMID:23726972
- EPHA7 (EPH receptor A7): enables, ISS; IEA
- SEMA3A (semaphorin 3A): enables, TAS PMID:19909241; IBA
- SEMA3F (semaphorin 3F): enables, IDA PMID:15814794; IBA; IEA

Genes annotated directly: enables, IBA (19):
SEMA6B, SEMA6C, SEMA6A, SEMA4F, SEMA4B, SEMA3E, SEMA3D, SEMA7A, SEMA4C, SEMA4A, SEMA5A, SEMA4D, SEMA4G, SEMA3G, SEMA6D, SEMA5B, SEMA3C, NRG3, NRG1

Genes annotated directly: enables, IEA (4):
- EFNA5 (ephrin A5)
- FLRT2 (fibronectin leucine rich transmembrane protein 2)
- FLRT3 (fibronectin leucine rich transmembrane protein 3)
- SLIT2 (slit guidance ligand 2)
